Organism: Homo sapiens
Source: GTRD 20.06 (part 1 of 3)
Method: at least one ChIP-seq meta-cluster of the factor in the promoter, -1000 to +100 bp from the transcription start site

Bound genes (6037):
LOC101929268 SLC9A6 CHI3L2 SLCO1A2 ENSG00000270132 SNORD60 AF124730.1 SF3A3 ATG9A DDX39A MLLT6 ENSG00000229013 KIAA0825 RN7SL862P BRD8 AL160413.1 AL161908.2 SRPX PSMC6 VMA22 RPS14P7 DESI1 EXTL3 ACTL8 ADD3-AS1
PODXL2 ZNF534 LOC124900325 ENSG00000213608 MAML2 FMO1 RNU2-51P ENSG00000213433 PLAC8 LINC01215 RN7SL254P LINC03122 POLR2B AC005740.4 SLC67A1-AS TMUB1 ENSG00000256779 KLHL10 RNU6-798P SAMD14 ENSG00000240103 RNA5SP127 GZF1 CLMB ALDH5A1
PPP3CA KDSR RNU6-925P MIR3924 CCBE1 ARAP2 KCNQ5 LRRC20 RNA5SP209 RNU6-1330P GRB2 MAP3K20 ENSG00000196433 ENSG00000231926 CEP192P1 AL390066.1 ENSG00000244062 PNP ENSG00000223841 RPL29P21 CYP3A7-CYP3A51P TTF2 MYO3B-AS1 RNU1-33P AP000755.1
LINC00320 ENSG00000253330 CLDN10 MIR4646 GRM7-AS1 AL450306.1 RPS12P18 ITSN1 CIZ1 ERCC1 MTCO1P21 ENSG00000266288 TNFSF13B ZBTB14 ENSG00000281227 ARL14EP CALCRL ENSG00000253799 ENSG00000223470 AL023693.1 SEC14L1P1 SNHG19 NRDE2 TIMM21 ST8SIA1
RN7SL210P MIR550A3 PABPC4 AQP4-AS1 CCDC63 AL731575.1 CAP1 LPP AC100872.2 NIBAN1 AC068790.9 FASTKD1 SYF2 AL353150.1 MROH9 TRMT11 RNU2-9P DCAF4 LRRK1 GK5 PGR SOFU1 ABCC8 LINC01950 AIDAP2
CCDC69 GALNT12 LNP1 HOXB-AS1 AC127024.6 ENSG00000242017 MTHFD2P1 PNRC1 TTC21B ENSG00000248215 ENSG00000255585 CYP3A137P COG5 RNU6-862P ENSG00000237584 ENSG00000233891 ENSG00000253013 MIR618 SCN1A TBC1D8 DERA TRPV3 ZNF57 DSCR8 RN7SKP207
XRCC5 MT-TC TMEM245 BNIP3P31 ENPP3 ENSG00000255457 AC007529.1 AC022081.1 MYO18B TEMN3-AS1 AGO2 LOC339685 DICER1 USP17L18 ENSG00000267168 AGPAT3 ORC2 RPL23AP82 DTL SMCO2 AC010425.1 PRRG4 LINC02028 YWHAZ KIZ-AS1
EIF4G3 MGAM PARLP2 LOC122455340 AP001469.1 TMEM70 PUS7 CAPZA2 COL4A2-AS1 MITF AC005005.4 SESN1 U2SURP LINC01243 AL356361.2 SCAPER IFT81 IGF2R ASTN1 LOC100422188 G3BP1 NACAP5 PGM5 RNF115 GATAD2B
ENSG00000215007 RPEP2 ENSG00000226986 QTGAL SLC38A9 HEPH OR4K11P AKR7A3 ENSG00000227291 MPRIP DDX1 ENPP1 NOD1 TRAF3IP3 SULT1B1 MARS2 KMT2C EIF3B ENSG00000237940 ENSG00000259380 CCL20 SLC25A36 ZC3H15 NDRG3 LMNTD2
TOM1L2 POLK HNRNPA3P17 HK1 AC117490.2 LDB1 MIS18A TRMT1P1 AL354950.1 CEP78 STX7 ELFN1 SNX2 ENSG00000231153 NAALADL2 FBXW7 HNRNPH1 LINC02957 AC015574.1 ENSG00000255471 ERGIC2 AC064802.1 SNX8 PTPN21 DDX46
TTC39C BNIP3P35 ENSG00000232799 AC100782.1 FBXL2 ENSG00000244513 RPL23AP18 CDON AC008083.3 CPQ DDX55 AC006270.1 TP53TG1 KRT223P RNU4-40P IGLL3P AKAP4 AL161640.1 LOC124900883 CYP24A1 RNU4-21P ENSG00000233766 EEF1A1P8 ENSG00000258570 ENSG00000205622
ENSG00000258754 ENSG00000224159 BANCR NCOA1 AL713851.2 SANBR TSLIG3B EEF1A1P46 AC073176.1 SEC31A AC036176.3 AC011990.1 SULF1 BICC1 AC097634.2 RNU4-11P PCLAF CSMD1 UBE2V2 ENSG00000235410 AL354892.3 TPT1P5 ENSG00000248491 AC007861.2 CYP4X1
LOC100419784 SERPINB4 EMP1 ENSG00000238162 AC007001.1 XPO5 XRN1 RAD1 AIG1P1 COL21A1 NREP MGAT5B MIR4272 MIR4458HG NSUN6 CFAP69 TCEA1 CTPS1 DDX56 ENSG00000262950 CLK3 ENSG00000265099 GOLGA2P5 TAF11L12 ANXA10
MAPK14 C13orf42 DPPA3P10 DIO2 ENSG00000280387 SHISAL2B LINC01874 MYO10 TM4SF20 RORA-AS1 GNB5 MIR583 KRT8P3 UBA6 RPL31P64 MTMR1 HAVCR2 KCNIP4 LINC01901 ASPH DRC3 BCL7C MIR1296 ALDH1A3-AS1 MAP4K3-DT
SLC25A21 CACNA2D3-AS1 EPHA1 PCBP3 CMIP ENSG00000267583 PRKRA ICAM1 ANAPC13 CHD8 MIR4280 VEGFD HOXB9 POLR1H EIF4A3 RPS17P1 ENSG00000257580 RN7SKP185 VCL TAS2R63P ATAD2 SQOR MIR4256 SNORA75 AC018362.2
RPS3AP20 METTL14 TAS2R12P ENSG00000256906 OSBPL5 RNU6-543P ATF7IP SLC16A11 CD300LB ENSG00000237674 LINC03126 STK3 GALM LINC01826 CENPI RN7SL294P FNDC7 BLK AC106894.1 CU104787.1 COL27A1 ZNF474 LINC02659 ANO4 AP002478.2
SCO1 MIR942 C12orf42 ENSG00000256994 ENSG00000275550 ITGA1 LINC00448 LOC402329 CMTR1 ERICH6B ALAS1 LPAR1 VSTM2A-OT1 ENSG00000279360 RNU6ATAC37P SCN10A AP3B1 ARFGAP2 RCAN1 ENSG00000213411 AC009403.2 RPS4XP8 MAML1 KRTAP7-1 AP000786.1
AC008063.2 CNTRL CUBN ATXN7L3P1 ABI2 ENSG00000253930 FAM111A OR5G5P ENSG00000240298 RNU6-1113P NIPAL2 RN7SKP29 SNORD114-2 LOC105374593 ATP5MC3 CCND3P1 AC093838.1 GCC1 ENSG00000267648 SYCP1 AL445218.1 DNAI7 ENSG00000238190 ENSG00000238066 LMO7
BNIPL SUCLA2 GNG2 COX6A1P4 FOCAD GNA12 MTUS1 ATP5F1B ENSG00000279288 NDEL1 AC084781.2 ENSG00000280128 AC100871.2 AL671710.1 ANKRD20A5P LINC01169 PIPOX RIMBP2 C9orf153 ZNF962P ENSG00000231755 MTCYBP14 KPNB1 AC021192.1 ENSG00000248880
HPGD HSPE1P19 KIAA1217 ENSG00000248828 VASH2 LOC124902108 CFAP20DC ENSG00000241656 NSFL1C ITGB5 SUSD1 RLF ENSG00000239293 RNU2-8P OARD1 RPA3 LOC101927269 ADH7 CLPSL1 CDK8 TMPRSS11A XXYLT1 THSD7B RPL21P10 COG8
DDX23 ENSG00000187653 EXOC5 DAAM1 ZNF639 VN1R104P NUP50 AC084262.1 AC003084.1 TMPRSS15 ABCA8 MPND AGBL4-AS1 RPL21P19 AL049594.1 GTF2E1 LINC02831 BANP RACGAP1 ZBTB24-DT CALM2 RPSAP31 FRMD4B ZNF567 COX8C
BPTF KCNQ5-IT1 RNA5SP126 DCDC2 COPB1 TMEM114 CDK17 ENSG00000249400 TBC1D15 ENSG00000261453 FGFR4 ENSG00000259591 PLAAT4 MIR28 ENSG00000234323 LBR SLC25A13 AC012593.1 LINC01020 DCUN1D2 NINJ2 ILK ZC2HC1C HEATR5B CLMN
ENSG00000260488 QTMAN-AS1 PTGER2 AL109954.2 TRIM39 LOC105377329 ENSG00000278908 AC106873.1 CALCR TMEM167A SLC13A3 GAB1 MRPS5 LOC100419932 LOC101927450 CYP2B7P GPR45 RNASE9 CSGALNACT1 LOC100128293 CLOCK CADM1 USP43 ENSG00000259512 SEPTIN9-DT
SMG1 IGKV3-11 LINC01852 RPS2P30 AC078850.2 RPL19P11 TAB3 SVOPL AC018557.1 RNU2-34P LIPF ENSG00000224897 RPL35AP6 NUDT21 NAT1 AC073842.1 GCNT4 AL591742.2 ENSG00000260184 AL133371.1 IGHV3-64 THSD4 MYL12B AL136164.4 AC104823.1
ENSG00000278943 RNA5SP98 ENSG00000278934 RPS3AP35 OR1AA1P MIR8055 FABP5 DCBLD2 AC092120.1 LINC00886 FOLR1-AS1 MEMO1P5 PLEKHA6 GLYATL1B LOC100421160 ENSG00000233359 AC005972.1 AC044784.1 MTCH2 COL11A2P1 ENSG00000266906 USH2A-AS2 TEKT5 ENSG00000229287 ENSG00000257624
AC064852.1 LYST COX16 ENSG00000226580 LINC02024 ENSG00000226750 NEXN ADAMTS9 OSGIN2 RBPJ DSE TTLL12 TOM1 NCOA4 NCOA6 MIR1322 ZNF532 ENSG00000213430 AL627443.1 L34079.3 EFNA5 HHIPL2 CCNG2 ENSG00000248236 RN7SL240P
KRT28 EHBP1 TEX53 HMGB1 LECT2 EIF3F ENSG00000227028 LEF1 ZIM2 ENSG00000259608 ENSG00000233548 RNU1-52P LTA4H ENSG00000125514 SERPINA13P ENSG00000217878 MT-RNR1 DDX52 ARHGAP4 AFAP1 BIRC6 RPL32P19 HNRNPCL2 MAST4 LOC100420532
HLA-DMB SYT11 PKD1L2 PMF1 AIM2 AC006946.3 C11orf58 NCOR1P2 GAA LOC105369908 MFSD11 AC090589.3 FRG2IP ZNF14 ARMC8 NDUFB4 CPAP L3MBTL2 SYT13 C1QTNF9 RNU6-1218P ENSG00000258668 SMIM10L2A AL135908.1 ABCC4
PELI1 TAL2 RNU6-330P BRAF FAM86EP LOC105370921 WDR24 ENSG00000236165 CFLAR SLC4A5 AC239868.3 PHYHIPL PPWD1 CASP5 SEMA4A RPS6KA6 CFDP1 ELOB ERAP1 CHD2 ACADM LINC00928 RNA5SP27 ENSG00000238266 AC092807.3
ATG7 THAP2 SRRM1 ENSG00000235454 PTPRR FMO4 ACSL3 ENSG00000236592 DOCK5 ENSG00000280357 RNA5SP359 SERP2 OTX2 LOC100419761 COLCA1 EIF2S3 ENSG00000226783 ENSG00000220739 GLP2R TEX41 ENSG00000258033 OR4C48P RNA5SP48 RNU6-967P WWOX
POLE3 RNA5S6 BBS4 AC004817.3 MARCKS NIN RTN1 ENSG00000238254 PRR23E BRD4 SYNGAP1 ENY2 ENSG00000249289 ENSG00000229530 SIRAL2 ENSG00000236407 ENSG00000232917 PPP1R11 AL356019.1 ENSG00000255311 LINC02472 COBLL1 MTCO1P48 CETN3-AS1 RPSAP39
PAXBP1-AS1 RPAP2 MAIP1 LMAN1 MRS2 RNU6-369P ENSG00000258788 PKD2 SGIP1 IST1 SCRN3 IGLJ7 TRAPPC2 PPEF1 ENSG00000133961 ENSG00000232203 LINC02530 RNU2-70P ENSG00000262222 AL160163.1 CD300LD-AS1 GHRLOS ENSG00000252096 SCN3A SMTN
MED12L ENSG00000234425 AKAP13 CMPK2 LINC01260 CHP1P3 MPHOSPH9 UNC80 DNAAF4 MTCO1P9 AC010834.3 DUXA ENSG00000234147 AGTRAP ST13P17 GPR68 ENSG00000229332 ENSG00000018607 SMC5 RNU6-552P MVB12A HCAR1 APH1A TAOK1 NUP93
EMX1 RNU6-2 LETM2 TRPC3 FERMT3 NBR1 THG1L DMRT3 SERGEF LINGO2 TADA2A RNASEH1P1 ADGRA2 YWHAQP10 ENSG00000266794 ENSG00000259466 DCSTAMP EEF1DP7 ENSG00000253125 ENSG00000198738 ENSG00000279752 WDR7 CFAP299 TJP1 LINC01788
ELOA2 AC012360.2 SNORD114-24 ENSG00000236596 EPB41L4A MIR4300HG ENSG00000261348 SIL1 OR3A2 ENSG00000264920 APOH SH3YL1 ENSG00000261317 BUB1 ARHGEF7 AGXT2 LOC124902803 MIR548J RNU6-42P FAT1 CADPS PLAU ADAMTS16-AS1 RNU6-1291P AP4S1
UBE2D2 AC008737.3 FLJ42393 FAM181A-AS1 ZNF776 CYP3A4 SENP8 AL161896.1 DCAF5 MBP ZKSCAN3 ENSG00000219993 PITHD1 MEF2C-AS1 H3C6 AL078605.1 NSMCE2 PDE4B ATP5PF LDAF1 AOPEP ENSG00000224237 IDO2 AC090260.1 THADA
UBE2U FGL1 LOC124901826 AC036222.2 H3P17 MT-TN CNTNAP2 ENSG00000276718 TCF4 ENSG00000255204 PNN RPS3AP32 USP54 ENSG00000263326 USP7 MRPL2 LOC100130331 LOC107984322 ANTXRL AC092944.1 AC027807.2 HDLBP AC037441.2 ENSG00000251360 RNF183
MIR4773-1 KLHL8 RNU2-33P RPS17P12 AC076968.1 TAF1B LOC105375992 VWA2 GPS2P1 ZNF821 TAFA2 HMOX2 MRPS22 GPM6B AC093802.2 KLC1 UGT2B11 LINC01179 ENSG00000248161 ENSG00000214807 GPSM2 ARPP21 ENSG00000254789 MYO1C ENSG00000231147
LINC00525 PMCH ENSG00000257379 MARK3 ERCC4 AC006460.1 A2ML1 KRT18P6 ENSG00000253897 CCDC82 LINC01933 KLHDC2 RNU6-475P TEDC1 ENSG00000279628 ENSG00000259657 ENSG00000198948 NHSL1 ENSG00000259691 PLD2 EXOC3 DLGAP1 LOC124900481 TUBGCP3 LINC02704
SNORD113-7 CDS1 ENSG00000158747 NSMAF NUBPL BSND AC130895.1 TMEM79 LOC100131041 POLRMTP2 GAPVD1 LINC02631 ENSG00000253382 CLHC1 ENSG00000227036 MCTP1 OR2T7 LOC124900266 PCDHGA8 NUDT6 LPCAT2 LONP2 ZNF280A ORC5 C5AR1
C14orf119 ACADL AC100801.1 LY9 AL354919.1 DAB1 DROSHA GOT1L1 ARHGAP44 NADK2 FBXL17 AC124069.1 RNF215 MCF2L2 LOC105374989 LINC01435 DNMT3A ENSG00000280345 SUPT16HP1 CUL9 MIR7850 AL162311.3 UTP18 AREG PSG8
ENSG00000258541 ENSG00000243085 FENDRR ZNF283 KCNH7-AS1 CYFIP2 AL513534.2 ENSG00000224856 KIAA0513 RNA5SP329 RPL7AP29 RPS5P7 FRYL AC108517.1 ENSG00000166984 MTURN MTF2 ABCC5 ENSG00000267561 RBMS3 RNA5SP208 ENSG00000277746 ENSG00000255014 SLC10A2 RPS21P5
ALG1L9P UGT2B7 SNORA27 ARFIP1 LINC01364 IFITM2 ELK1 RN7SL376P MDS2 LOC101927609 CFAP100 OR4S2 PLS3 MIR26A2 AC127526.1 C3orf38 CHRNA6 FARS2-AS2 ENSG00000243276 ARMC3 HIF1AN LOC100287856 ENSG00000139323 DNMBP-AS1 NMUR2
MAD1L1 NT5C2 ENSG00000253320 NUDCD3 ERICH3 LOC124900295 AC006041.1 DMXL2 TRIM6 COLQ AC000041.2 TRAPPC12 H3P18 LRRC37A3 RNF20 SYTL2 ENSG00000232830 DRC7 ZNF43 PRKD3 WASHC5-AS1 TMEM255A EML5 ENSG00000279681 MIR4296
ATRX ENSG00000224829 DNAJC2 ENSG00000258739 NCK1 AC007671.1 CACUL1 LL0XNC01-250H12.3 ENSG00000228956 NISCH PPP2R5E CACFD1 CNOT10 OR52W1 LOC100130731 CLIP4 BCKDHB RHBDD1 PDE7B-AS1 AP001094.2 RDX TBC1D2B RN7SKP281 SCN4A ATP8A1
PSMC1P10 PARP14 ENSG00000280280 AC003991.1 PDK1P2 GPCPD1 ENSG00000269806 FRG2 KCNT2 AC025171.5 ENSG00000258529 AC104779.1 GRM7-AS3 ENSG00000279531 OR6X1 LYZL4 FOXG1 ELP3 ENSG00000248118 GALNT8 SSBP3 MIR3142 ADGRE5 ALDH9A1 PADI4
LINC01121 OR6F1 MIR384 MAP3K20-AS1 COPS8 GRAMD1B ENSG00000271269 RPL9P33 CYP26A1 NOP2 CD180 RNA5SP91 ANP32AP1 HYCC2 DDX47 RNU6-1204P ENSG00000282943 EEF1A1P17 TFAP4 RPL35AP26 RNA5SP50 OTP SUSD6 MGLL LOC100419058
PARG ENSG00000234685 RNU6-547P POLE4 ANKRD13A ENSG00000228159 CHRNA3 SEC23IP TEX46 AL034548.1 ENSG00000254829 PRKAG1 SNAPC3 SNORA3B DPH5 RNA5SP249 PRADC1 AC079336.4 CCDC30 SNRNP70 HERC5 AC234917.1 RPL37AP3 OPA3 NUP54
ENSG00000265401 HEMGN FSHB SLC12A8 FAM153A ENSG00000248705 ENSG00000260317 NTM ENSG00000229093 NFASC MIR8054 ENSG00000175741 POFUT1 OR11A1 LOC100131080 MTCO2P21 ATAD2B CASP3P1 NMRK1 AC024132.1 TSTD2 NEB ENSG00000236478 GOT2P1 ENSG00000260186
ENSG00000234941 AC046130.2 ENSG00000263293 MIR548F3 AC104825.1 LOC124900329 AL512662.1 MT-ND5 EYA4 SYNE1 ENSG00000177803 SLC27A6 RN7SKP288 RNU6-168P ENSG00000257878 ENSG00000182921 DNHD1 ENSG00000280684 ENSG00000239453 SCAF11 TP53TG5 RPSAP52 SKOR1-AS1 LOC100652758 KLHL7
ENSG00000239503 LINC02083 PRC1 CHRNA5 MYOG MAPK8IP1 AL513323.1 ABCC13 POT1 LOC100419553 CD274 RNA5SP34 AC010168.2 RACK1 RAP2C-AS1 ENSG00000257803 AC092484.1 HBG2 FAM228B USHBP1 PHF14 HPX RNU105B LPIN2 RNA5SP40
VN1R32P COQ2 AL451047.1 HPSE RNA5SP28 NREP-AS1 U4 BICDL1 AL672277.1 ENSG00000258620 LOC124902045 SNF8 RIC1 CSNK2A1 SLC4A4 SLC12A4 LINC01694 CHAC1 SLC35E3 RN7SL259P ENSG00000241636 RPL5P28 ENSG00000186940 MLECP1 ACOT12
ENSG00000224719 RNU6-1121P ENSG00000223514 AP2B1 FOXL1 SORD XCR1 NACA PTPRG AL049838.1 ENSG00000236539 PDE6C ENSG00000245552 RNU6-492P FTO PCDHA1 PRPF8 AC004930.1 ODF2L RAD21 TRDMT1 RPSAP1 VN1R28P RUFY3 SMC4
IMPACT LOC112268136 NR5A2 AC127002.2 ENSG00000268015 SRSF8CP SRSF3 ZNF737 ENSG00000248861 PCDH15 ZBTB16 AC087521.4 LOC124901859 EHMT1 TEX10 RPL15 LINC02614 ENSG00000283402 ENSG00000226756 ENSG00000264444 MTCO3P5 ENSG00000224664 ENSG00000236988 KRTAP2-4 UQCC1
ADTRP INO80E BNIP3P30 LINC01255 LINC02516 MYL11 ENSG00000254638 A2MP1 AL157392.3 Metazoa_SRP FBXL20 MIR4514 ITPR2 DNAH8 RFFL ENSG00000249956 ENSG00000261575 ENSG00000254212 LOC124903099 GHR LOC124905270 ASAH2B GIRGL ENSG00000197794 DRAM1-AS1
AL136146.2 RNU6-960P AL121904.1 SLC4A7 RABL3 ENSG00000224671 SAMD9L ENSG00000213082 FAM184A KCNQ3 RNU6-94P AC093157.2 RNU6-112P AC008164.1 NUP214 CPS1 PICALM RNU6-1338P ZNF480 NXF4 ENSG00000249307 PLEKHG7 FAM66B FEM1C GTPBP1
RNU6-441P PTPRK THAP4 PCK1 PSMD9 TRIM6-TRIM34 TMEM242 THOC5 RN7SL688P RNF19A CTDNEP1 CIMAP3 CTNNAL1 RNU7-155P DNAJC21 SECISBP2 RNU7-136P RNU6-1039P OGDH NGLY1 RNY1P8 FAM161A SMG5 LINC02037 ENSG00000276179
HS1BP3-IT1 GPAT3 MIR2052HG AC124045.1 ENSG00000230946 PAN2 SESTD1 UCK2 PRRC2C LOC124900342 AC068058.1 ABHD6 ENSG00000237525 YIF1B HNRNPC ANGPT2 TRAJ59 FLNB RALBP1P1 ARHGEF10L TFIP11 ALG8 ETF1 CCL11 SAXO6
HADHB LINC00457 ZIC4 ENSG00000254979 INTS8 CLEC2A DEPDC5 ENSG00000250156 FAM149A SPATA45 RAVER1 BZW2 TSTD3 ENSG00000234575 TMEM14B SRP68 KRTAP3-2 CALM1 NGEF VAPA ONECUT2 AC063977.6 PLOD2 MRO RNU4-55P
ENSG00000279838 RN7SKP277 MTLN C5orf34 SOX9-AS1 ENSG00000232605 IBTK NACC2 PHLDB1 SSU72L6 ENSG00000250049 ENSG00000231655 AL133372.3 POC1B-GALNT4 CCDC171 AC027801.4 RHOU AC092608.1 KCNMA1-AS1 VTA1 RNU6-813P CERS4 ENSG00000280241 FHIP1A ARHGAP28
UBR5 ENSG00000272431 AC118755.1 PPP1R7 SNX29 SARM1 ENSG00000277541 STRBP ABHD5 LINC02328 AF121898.1 MTND6P32 PHF20 STAU2-AS1 RPL21P80 TFPI ODF1 FAM86JP GOLPH3 IFT80 CIAPIN1 KLF2-DT LOC124900892 MIR509-1 ENSG00000186854
GAK PHACTR3 HSPD1P7 ENSG00000186369 LINC01972 TOP2A XRCC2 ZNF644 RNU6-1243P HMG20A ENSG00000174680 LUC7L DDX42 LINC02476 DDX59 WDR59 MIR2117HG ENSG00000257622 ENSG00000276690 API5 NRBP1 UBXN7-AS1 RNU6-1328P ZFC3H1 RPL24P9
PLXNC1 ARNT TTC3-AS1 TRAPPC2LP1 AC027288.1 KRT18P17 C5orf22 ENSG00000241098 ENSG00000236538 NEBL ENSG00000249985 ESRRG TMC6 GPBAR1 ENSG00000198277 KCNMA1 SEPTIN7P12 LINC01821 ENSG00000254909 PPFIBP1 DYNC1I1 CDH23 H3C10 CCNJL SCYL2
POLI ENSG00000282946 ENSG00000283198 MIER1 WDR35 RNU4-20P AL592182.1 LRRC7 EFCAB14 EVI2B ENSG00000251215 ENSG00000255830 SNORD88A ENSG00000226013 ENSG00000227240 GFM2 RNF146 NUMA1 CLASP2 LINC01317 RNU4-22P HIGD2B CFAP54 PROCR RIPK4
HDAC1P2 ENSG00000256103 HOXD12 SERPINB3 ENSG00000227994 KCTD1 MTCO1P18 RNU6-1096P AL807761.3 LOC100130620 NELFE RHPN2 PTP4A1P5 GBP5 RPS2P57 ATP6V0D1 EIF3M ERCC3 TLR10 WTAP SMARCC1 CEP85L ENSG00000278958 MLPH LINC01029
AC245060.5 MIR27B PPP2CB PRSS46P FDFT1 RPL30P10 PRDM10 CSMD3 BICD1-AS1 ENSG00000226810 RABGGTB TSNAX LOC107986178 HLF ETFRF1 RAD18 NAGA PPP1R13B ENSG00000240677 ENSG00000174715 IRAG2 ATP2C2 ENSG00000241146 ENSG00000236262 RPN2
PSD2-AS1 ANKRD17 TM7SF3 AC108482.1 ADH5P3 AC003973.1 MIR4527HG HNRNPU ENSG00000225975 ALDH1A2 AL157932.1 AC016885.1 SORCS1 RPL34-DT TMEM169 HPRT1 ENSG00000255182 KCNA6-AS1 LOC124900228 ENSG00000259848 ZNF92 ZNF45 MINDY3 AL358115.1 RPL14P2
LOC101928392 RPL35AP14 ACAP2 SNORA62 AP1G2 LINC01634 ZNF620 ENSG00000231084 ERCC6 GMNC GPD1L ENSG00000279013 PRELID3BP11 LOC100130801 Z82196.2 MIR101-1 ENSG00000254344 DTD1 PPDPFL RN7SKP278 AK7 ENSG00000279173 AC008883.2 PRAMEF2 CDR2
OGFRL1 KDM8 NAALAD2 VDAC3 RICTOR MUCL1 ENSG00000283472 DNAJB9 EIF3KP3 PPL NFRKB ENSG00000227227 ENSG00000252291 LOC105373643 ENSG00000270858 SMIM33 ENSG00000269721 ENSG00000228322 ENSG00000236105 LOC124900294 CNTN6 AL359745.1 ERP27 LOC124902337 COQ9
ENSG00000270893 SPEF2 RPL7L1P8 SEC13 OSBPL10 ENSG00000230710 PPP2R2B-IT1 RPS24P4 ENSG00000251744 AC103726.2 KRT18P20 AL122017.1 TBL1XR1 SNORD115-3 ZNF540 PTPN12 VPS37C OR1A2 SNORD116-10 LINC01483 ERBB2 RN7SL510P ANKRD28 ENSG00000196295 SNORD102
ENSG00000251011 TM9SF4 PEX12 DEFB130A NRG4 LINC01916 IMP4 ENSG00000270870 ENSG00000258952 AC007879.2 SGK1 ENSG00000233656 PNLIPRP1 LRBA TPI1P2 AC022164.1 ARMH4 ENSG00000224589 ENSG00000231103 ENSG00000236068 ENSG00000215871 RPL9P14 KARS1 ENSG00000275956 LOC102723838
AC092295.1 ENSG00000254677 ENSG00000233476 ANKRD7 PIKFYVE LINC01102 WAPL-DT ENSG00000230083 ENSG00000280352 AC090970.1 ILF2 AC021146.12 ENSG00000214684 SGO2 UBE2CP2 RNU6-518P ENSG00000241879 ZNF143 ENSG00000254014 MTMR3 CRADD LIMS1 RFPL4A C12orf76 C5orf24
AL133163.3 ZSCAN5A ENSG00000264689 OTOA MED13L PRKCH AC068790.2 SPTLC1P3 LRMDA AKAP10 TANC2 ENSG00000279509 CCNY KIAA0319 ENSG00000214178 RSRP1 ENSG00000225906 LINC02461 ENSG00000233581 PLK4 ENSG00000265316 LOC100422564 TLCD4-RWDD3 ASPM AKNAD1
MTCO3P7 SIRT4 ENSG00000251078 MAPK3 SF3A2 NT5C3B NDUFS4 ASAH1 ARHGEF26-AS1 ENSG00000279348 TTLL8 ATP2C1 TBC1D5 MT-TP MFF-DT FILIP1 ENSG00000275515 TFPI2 CNOT2 ENSG00000250359 ZNF382 ITPK1 RBBP6 CTNNA2 RPS3AP39
PKNOX2 FRG2KP ENSG00000181222 ATXN10 LOC100419046 AL118558.3 ENSG00000282995 FBXO5 AL035078.3 CASP6 RPAP3 ABCB7 TBC1D31 SLC35F3 GDE1 ENSG00000225384 ENSG00000228081 ENSG00000271022 ENSG00000259315 PRMT1 LRRC49 SPOCK1 CDKAL1 LOC100422418 ENSG00000258816
SCHIP1 SPINK7 CAPRIN2 ENSG00000281472 ABCG1 ENSG00000283554 CCL27 RN7SKP202 ENSG00000279220 AC073525.1 KCNIP2-AS1 CCDC18 MORF4L1P4 ENSG00000280560 ENSG00000283421 TMEM244 GALNT13 MIR4451 MIR604 NCOR1 PKD1L1-AS1 AL109811.4 RNU6-1311P ENSG00000234177 ENSG00000277513
SNX5 ENSG00000226723 AC007780.1 AL162231.2 HEXB MYOT LRRC34 CYS1 MAFA-AS1 RNU6-650P CDK5 ENSG00000248114 CYP4F33P ENSG00000229944 MSH5 MIR3681HG AC023421.2 BRDT ENSG00000168852 TNFRSF12A AC125421.1 MTATP6P17 MED4 ZNF735 HIRAP1
AKAIN1 LOC124900436 LINC01737 HEATR5A SEL1L3 SDHC SYNE1-AS1 ENSG00000231261 ORC6 ENSG00000270588 LANCL1 SSB ENSG00000188280 FBXO38 FMN2 SLC16A10 STIMATE LOC105375781 MMS19 AC025034.1 RNU6-1108P DDX11 KRT8P5 CRK AL356489.2
UACA AF064860.1 GK C1RL SIN3A FAM225A LOC105375224 HOXA2 Y_RNA SPATA13 NEDD4L AC119868.2 H3C1 CNTROB ENSG00000265298 ZNF296 LINC01259 SP1 ERMP1 SLU7 STAMBPL1 RN7SL297P MTATP6P7 CFAP97D2 KIF5C
ENSG00000264775 SLC34A1 SS18L2 CXXC4 LOC105377672 RN7SKP153 PDE6B KRT18P38 RPL4 UBXN7 AL157400.1 RNU6-1023P ENSG00000173954 IGHV3-20 PSPC1P2 NAGK PLIN5 PDHX LRRC8B GPR84 ENSG00000255507 LINC00911 GSC SNRPGP16 ADSS2
RNU1-36P AC105275.2 GLYATL1 AC026191.1 SNORD113-9 SECISBP2L OSBPL9 KRTAP2-5P LINC02018 NCBP2AS2 PIK3C3 CTBP2P4 NUTF2P4 SKIL KRT8P32 EPB41 AL390816.2 FJX1 ENTPD1-AS1 MAPDA ENSG00000238275 SLIT2 LOC124905092 RNF150 SCAND3P1

Factor: DUX4 (double homeobox 4)
